# Rab geranylgeranyltransferase activity

Organism: Homo sapiens
Source: Harmonizome dataset GO Molecular Function Annotations 2023
Set type: molecular function
Association: gene-molecular function associations from curated gene annotations
Measurement: association by literature curation

Catalysis of the reaction: 2 geranylgeranyl diphosphate + protein-cysteine = 2 S-geranylgeranyl-protein + 2 diphosphate. This reaction is the formation of two thioether linkages between the C-1 atom of the geranylgeranyl groups and two cysteine residues within the terminal sequence motifs XXCC, XCXC or CCXX. Known substrates include Ras-related GTPases of a single family and the Rab family. (Gene Ontology, GO_0004663)

Genes (3):
- CHM (CHM Rab escort protein)
- RABGGTA (Rab geranylgeranyltransferase subunit alpha)
- RABGGTB (Rab geranylgeranyltransferase subunit beta)

Link: http://amigo.geneontology.org/amigo/term/GO:0004663
